Organism: Homo sapiens
Source: ChIP-Atlas target genes
Method: ChIP-seq peaks within 1 kb of the transcription start site, averaged over public experiments; at most 1,000 genes are listed

Genes ranked by mean peak score (1000):
MTRNR2L8 MTRNR2L2 H4C15 H4C14 H4C8 RGPD2 RGPD1 H4C12 H4C11 H4C3 FZD1 MTRNR2L9 MTRNR2L10 H2BC12 H2AC12 H4C5 H2BC11 H2AC11 H4C2 ITFG2 HEMK2 H2AC19 H2AC18 MTRNR2L6 MVK
CYCS H2BC4 H4C4 ZBTB40 ESYT2 ANGEL1 H4C16 MTRFR SMG5 CCDC59 H2AC6 MRPS14 POLR3B H1-2 ADI1 DIABLO NUF2 RMND1 DCPH1 ANKRD26 SIRT6 ANKRD24 DCXR WDR74 TFPT
PRPF31 MTHFD2 EIF3E ASCC1 ANAPC16 TMEM87A GANC NBPF1 PGS1 RPL27 MED11 RPL5 OGDH SIRT4 H2BC26 H2AC25 CZIB CDK12 TMEM248 POR GPN3 FAM216A NDUFS7 VMAC NDUFA11
NXF1 USPL1 HMGB1 ICE2 ZBTB4 UBE3B POLR2A LUC7L GTPBP10 H4C9 VAMP1 TRMO EIF4G2 EIF4A3 RAB11A GTF2IRD2B TRIP4 DDX41 STEAP2 HEXIM1 TMBIM6 POLG NUFIP2 HUS1 HNRNPH1
RINT1 TECR DNAJB1 THOC3 H2BC8 H2AC8 NOL7 H3C3 SECISBP2L TSFM NECAP1 LRP6 LCMT2 DSTYK MAPDA SRSF7 CTDSP2 KLHL12 CCT2 CSNK1D ZSCAN25 TMEM242 PSMD9 HPD SSBP1
H2BC21 H2AC21 H2AC20 ASL HSPE1-MOB4 HSPE1 HSPD1 S100A13 CHTOP SNRPB PPIA ATP5MC2 RNF130 SLC25A6 MRPS35 IMPDH2 H4C13 H3C11 BORCS5 POLE3 CLPTM1 C9orf43 YEATS4 SLC52A3 CHMP7
PISD H3C2 LUC7L2 ZDHHC4 KICS2 ATP5F1B UBE2N MRPL45 DENR SAYSD1 H2BC13 H2AC13 ADPRHL1 CHST12 ZNG1E ZNG1C FIS1 SRRT PNP ZNF740 RBM14-RBM4 RBM14 FAM133B CSAD WTAP
TMEM168 SOD2 GTF2A2 FBXO22 PRDX1 LMTK2 GET4 SDE2 HNRNPA2B1 CBX3 SNX1 HPS5 GTF2H1 RIMOC1 KRABD2 SRSF10 NUDT15 CYP51A1 RPS6 BRAP ACAD10 PNPLA8 ZNG1F AAAS MYH7B
GSS KIF3B GADD45B ARL6IP1 GSTK1 ATP5MF-PTCD1 ATP5MF TMED3 PPME1 C2CD3 DNMT1 CCDC12 FASTKD4 LRCH4 FBXO24 NBN KGD4 ZCWPW1 SCAF11 POLR2J3 MEPCE H2BC17 H2AC17 DDIT4 EIF1
STYXL1 RTRAF FUS FAM220A LARS2 C18orf32 AURKAIP1 SUPT7L SLC4A1AP MTIF3 MRPL27 EME1 PIK3R3 USP19 CEP83 RPL37 PACSIN2 EIF2D COMMD2 AKR1A1 VPS33A TRIAP1 SSBP2 DELE1 TMEM106B
DCP1B PTPN4 PLK3 RIOK1 CAGE1 POU2F1 MYLIP MICU2 MFAP3 FAM114A2 VPS37A H2BC15 H2AC15 DYNLL1 CNOT7 ZBTB21 TUBA1B ERCC5 CREM RASL11A TFCP2 STXBP3 H3C1 TIPIN PDE4A
ZNF106 STK32C LRRC27 RFC5 H2AX FDXACB1 DNAJC14 CFAP68 USP42 TCAF1 LANCL2 BLOC1S6 GALK2 DDIT3 COPS2 LZTR1 GNB2 RAD54B TNPO3 DUS2 DDX28 SGF29 RASA1 RBM28 DPP8
DIMT1 ASF1B SUMF2 POLR3G MBLAC2 NUP188 MALSU1 DOLK ASNS TTPAL POLR2M PMPCB FNTB DPY19L4 CDK19 BUB1B AMD1 SEC11A CREBL2 BORCS7 ADK PMS1 ORMDL1 CSNK1A1 GMNN
STAT2 REX1BD POP7 SPTY2D1 SCAMP2 MPI EMC4 RPS20 H2AC4 AMACR VPS29 RAD9B IMMT PMS2 AIMP2 ZFYVE16 P2RY1 GGPS1 DBR1 ARID4B NAGK MIS18BP1 HECTD1 RPL3 MBD4
INO80 IFT122 TMEM18 DLD ATR ATF7-NPFF ATF7 ADAM10 SNRNP35 MSL2 MRPL17 KANSL1 DDX39B PRC1 NDUFAF1 FAM227B DTWD1 CCDC97 ZNF391 ERCC6L2 DNAJB12 COMMD8 TMEM222 DDX46 UBE2F
CDC50A TAF13 RNF34 IMP3 FGFR4 ATG10 RPL6 RAD52 PIGO LTA4H CCNDBP1 C5orf15 ATP5MC3 SKAP2 RABIF PTPN2 POLR3D NUP107 LSM5 TTC32 PTGES3 PGBD2 NACA DNAJC9 BRMS1L
ATG5 PNPT1 GTF2IRD2 YKT6 THAP12 RETSAT GVQW3 ZBTB45 TFRC SFR1 RSPH3 RPL15 NKIRAS1 GLCCI1 SLC25A3 PCNA CCSER1 ZDHHC17 WDR6 MRPL44 CCPG1 PIERCE2 C15orf61 TRDMT1 TMED2
NDUFB2 LAMTOR5 GPN2 DGAT1 MCCC1 INKA2 H2BC14 H2AC14 DDX20 VTA1 SMARCAL1 RPS27L RPLP0 NMBR GEMIN2 NFYC EIF4B DMXL1 TMEM39B TMEM179B SARNP ORMDL2 FTL EEA1 SLC3A2
RAB5B MYG1 METTL2B ZMPSTE24 VPS41 SNRPE MRPS5 LIPG TULP3 SETD5 NOP16 HIGD2A MCRS1 TRA2B THNSL1 STRAP LARP4 SF3A1 RTTN OLA1 NOP2 MSTO1 MRPS28 LONP1 ITGB1
FEM1B CCDC157 CATSPERD ATAD3A ARL4A ZFAND1 TBCE RFX3 ITSN1 CRYZL1 SYNCRIP SNRPF RNASEH2A NABP1 MAGOHB FIGNL1 CCNT1 ASMTL STX8 DNAJC22 CGRRF1 CFAP52 ZC3H3 UEVLD TUT1
TRAF6 TMPRSS4 TARBP2 RAG1 NHP2 GOSR2 ERCC1 VPS26B NUP155 NCAPD3 G3BP1 COG3 SUGCT SAP18 SACM1L PRPF4 MPLKIP CDC26 RPS27 KAT8 CUL5 SMARCA4 KANSL2 INTS6 EIF3D
CUTC COX15 B9D1 ATP23 WWOX URGCP UBE2D4 TOMM22 PIGBOS1 PIGB ABHD2 SLC30A5 NLE1 DBT COPS7A THAP10 TATDN3 POLDIP3 ORC5 NSL1 MTHFS LRRC49 DAZAP2 AVPI1 UBE2Q1
TRAPPC9 TEFM SREK1 NUCLEOLIN IPO11 FER GARIN5A EMC10 PEX39 RPL38 ISG20 DMAC2 DIP2B COX18 SYS1 STT3B SEC23A KNTC1 FRS2 BSDC1 TUBA1C TP53I3 WHR1 PRKRA PJVK
DXO BICD2 ATG101 SECISBP2 RALBP1 KAT7 CCNI UBB TDG SMDT1 RPS15A MLF2 HOMER1 H4C1 DDX11 CETN3 ARIH1 AP3S2 AGGF1 SPRYD4 RAB5IF MAN2C1 DYNLT1 ASH1L ARL14EP
TET3 STARD9 PDIA3 PA2G4 MGAT1 METTL1 LEMD3 KIAA1191 GFM1 EEF1AKMT3 CHEK1 ZBTB37 SEC31A RAD50 PPIP5K2 PPFIBP1 PCCB MYO1E IER5 HERC1 GIN1 FEM1C ENTPD5 BBOF1 ABCF2
ZNF843 TBC1D15 RBM34 LARP1 H2BC5 DLAT USP36 FAABTP GLUL DHPS CNOT10 CNBP ZNF408 ZCCHC9 ZBTB9 TXNDC15 SELENOH KCTD7 ARHGAP1 ZSCAN22 UGDH TGOLN2 SRSF6 SLC25A28 PSME3
HEXA ACAT2 VPS25 USE1 TMEM138 LGMN HSPA5 HIGD2B ERI1 CYB561A3 CEP192 ZNG1B CAND1 BBS4 POU6F1 OPA1 MTG1 BCAS2 VIRMA SNX17 RPS8 RABGEF1 R3HDM2 OTUB1 OPA3
NDUFS3 KBTBD4 HACL1 EIF2B4 BTD TXN2 TCF12 SPC24 POMZP3 HMBS DUSP1 DMTF1 CCNG1 BBS2 APPBP2 ZNF622 ZNF384 ZBTB48 TIMELESS SZT2 RPAP3 OSBPL8 MED8 STMP1 RFC2
RAB10 PELI1 NDUFA5 NCAPH KDM4C IKZF5 HSD17B4 H2BC10 ACADSB UBE2D3 NUP42 NAGA CTH CISD2 ARF4 VPS13B THG1L HMGCR FNIP1 UBC TTLL4 SERF2 RHBDD2 PKD1 NOB1
MT1X MOB4 HEMK1 H2AZ2 GRPEL2 DHDDS CKLF-CMTM1 CKLF ATP2B1 SEMA4B RPS16 PSMD3 PPP1R15A NDFIP2 MRPS33 H2BC18 DHRS4 TMEM116 SND1 RSRP1 IQCH INTS4 ILRUN HDAC4 ERP29
DGCR6L AAGAB SLC24A1 SLC1A3 RRN3 RPLP1 RANBP2 PGBD4 MRPS17 MOSPD3 INTS14 EMC7 EIF3CL EIF3C CBFB TPM3 SF3B6 RNF13 RARS1 PRPF3 NCKAP5L MYDGF KDM1A GORASP2 FANCA
FAM228B DUSP11 CDK13 CDH1 ASH2L USP37 STAT1 SNRPG RPSA RPS3 RCBTB2 NFX1 MITD1 CNOT9 CITED2 UBA52 RSL24D1 RPUSD2 RMDN3 RBM7 NCEH1 MAP2K7 C11orf71 ASCC3 PUM3
PIGF OIP5 NUSAP1 MRPL33 LEO1 ILF3 CSKMT CRIPT C11orf98 ATP5IF1 ANAPC5 AKAP9 YARS2 TRIM59 TMEM65 TMEM170A TAB2 STAU1 STARD7 SRSF2 OS9 MKRN1 MFSD11 MED21 DYNC2I1
DDX27 AGBL3 ACTR3 USP8 TOR1AIP1 THAP5 LPCAT4 DNAJB9 USO1 TTI2 THBS4 MTX3 KLHL7 KAT5 COG2 BCLAF1 ZNF232 SNRNP200 PWP1 ITGB3BP FTH1 FBXO7 EFCAB7 DIS3L2 CHCHD3
CCDC125 ATAD2 YWHAG SORD SCAI RBM25 PSMD5 PGAP2 PGAM5 MMADHC MBD1 ELP5 CTDNEP1 ABCF1 UTP6 TMCO6 SRP14 RABEPK POLR1F NT5DC1 MRPS18C INPP5F HELQ GTF2H2C_2 GTF2H2
COX5A B3GAT3 TIMM50 TAF12 ST20-MTHFS SGSM3 RPL29 GINS1 EED DYNC1I2 C11orf65 SAR1B RPS26 RHBDD1 PCYT1A NAT10 KRIT1 KMT2E GMCL1 GLCE EPS8 BOD1L1 BCL2L13 ANKIB1 ZBTB17
TMED5 SLC33A1 RPS3A PLEKHM3 PCBP2 NIPA2 MRPL42 KPNA6 GGCX GCHFR CLK1 XTBD1 CCDC18 C19orf48P AURKB ANAPC1 ZNF248 TSG101 PKN2 PDK1 METTL9 GPATCH1 CROT BTG1 ZSWIM7
TTC19 THOC6 TARS1 SEPTIN7 RPAP2 HCFC1R1 GLMN DAGLB CLUH ATAD3B ARHGAP27 ADPGK ZC3H6 YWHAQ TAF1D PPP1R35 PIP4K2B PAIP2 MTIF2 HM13 HAGH FAHD1 COA6 CEP350 BKGD
ARPC3 ALAD WDR89 PRR13 NME1-NME2 NME1 MAP4 LDAH FLAD1 FITM2 FBXL12 RLIG1 BZW2 ANKRD36C ANKMY2 TRAPPC3 SRSF11 SERTAD1 POLG2 NDUFA12 HSD17B12 GRHPR GHITM GADD45A BNIP2
BBS9 UQCR11 TSN TOB2 SLX1B SLX1A RBM8A PYROXD2 PLK2 PELP1 MRPS31 MCCC2 IARS1 HNRNPU GXYLT1 GOSR1 CSNK1G3 BOLA2B BOLA2 ANKRD13C ZNFX1 TMED7-TICAM2 TMED7 SLMAP SCAPER

Factor: NPAT (nuclear protein, coactivator of histone transcription)
